GO term: carotenoid biosynthetic process
Species: Arabidopsis thaliana
Database: Gene Ontology annotations
Description: The chemical reactions and pathways resulting in the formation of carotenoids, tetraterpenoid compounds in which two units of 4 isoprenoid residues joined head-to-tail are themselves joined tail-to-tail.
Identifier: GO:0016117
Synonyms: carotenoid anabolism; carotenoid biosynthesis; carotenoid formation; carotenoid synthesis
Parent terms: is a tetraterpenoid biosynthetic process; is a carotenoid metabolic process; is a pigment biosynthetic process
Child terms with annotated genes: xanthophyll biosynthetic process (10)
Aspect: biological process
Evidence codes: IBA biological aspect of ancestor; IDA direct assay; IEA electronic annotation; IMP mutant phenotype; TAS traceable author statement

Genes annotated directly (17):
- CRTISO (carotenoid isomerase): acts upstream of or within, TAS PMID:11884677; TAS PMID:11884678 | involved in, IEA
- ACLA-1 (ATP-citrate lyase A-1): acts upstream of or within, IMP PMID:15608338
- CYP711A1 (cytochrome P450, family 711, subfamily A, polypeptide 1): acts upstream of or within, TAS PMID:15737939
- CYP97B3 (cytochrome P450, family 97, subfamily B, polypeptide 3): involved in, IEA
- HST: acts upstream of or within, IMP PMID:8718624
- PSY (PHYTOENE SYNTHASE): acts upstream of or within, IMP PMID:12805607 | involved in, IDA PMID:25675505; IBA
- LYC (lycopene cyclase): involved in, IDA PMID:8837512; IEA
- PDS3 (phytoene desaturase 3): acts upstream of or within, IDA PMID:9914519 | involved in, IEA; IBA
- ZDS (zeta-carotene desaturase): involved in, IMP PMID:17468780; IMP PMID:24907342; IEA
- TED4 (Plant heme oxygenase (decyclizing) family protein): acts upstream of or within, IMP PMID:22419743
- LUT2 (Lycopene beta/epsilon cyclase protein): acts upstream of or within, IMP PMID:8837513 | involved in, IEA
- XK-2 (xylulose kinase-2): involved in, IEA
- ISPF (isoprenoid F): acts upstream of or within, IMP PMID:16231155 | involved in, IBA
- PDS1 (4-hydroxyphenylpyruvate dioxygenase): acts upstream of or within, IMP PMID:8718624
- LUT1 (Cytochrome P450 superfamily protein): acts upstream of or within, IMP PMID:8837513 | involved in, IBA; IEA
- CYP97A3 (cytochrome P450, family 97, subfamily A, polypeptide 3): acts upstream of or within, IMP PMID:16492736 | involved in, IEA
- IM (Alternative oxidase family protein): acts upstream of or within, IMP PMID:9878632 | involved in, IBA

Further genes annotated to more specific terms (7):
ABA1, ABA4, AT1G28100, AT3G24200, BETA-OHASE 1, BETA-OHASE 2, RIF10
